Set: TOV112D
Species: Homo sapiens
Database: Harmonizome dataset DepMap CRISPR Gene Dependency
Description: Endometrioid Ovarian Cancer cell line (Cancer Dependency Map)
Link: https://depmap.org/portal/cell_line/ACH-000048
Set type: cell line
Association: gene-cell line associations by sensitivity of cell line to gene knockdown
Measurement: relative cell proliferation

Genes (325):
OR5AK2 NKAPL SUN5 RASSF4 NOTCH4 OR13D1 TSR3 C20orf144 SMIM11 BPIFB1 OR2M2 SH2D3C ABCC10 LATS2 COX4I2 GNMT OR10AD1 RET TBX6 UBL4B MYLK2 SEPTIN14 FAM168B PHIP BCL2L2
FOXD4L5 HTN1 DYDC2 TMEM126B DMAC2 MAN1A2 OR8S1 CSTF2 WSB2 RHOC XKR7 ZDHHC22 LRP4 TMEM208 DNMT3B ZIM2 KLHL40 CALHM3 MLN YPEL3 OR51V1 MYBPHL OSBPL11 OR6K3 EPS8L3
FLCN ATXN7L2 MRPL52 MYO7B NABP2 SHROOM4 PLAGL2 RAB35 VPS39 PODN PTGFRN WBP4 LCN2 GPR62 HOXA5 NME6 UBE2K TMCO6 COMT GTPBP10 NODAL RAB1A TSPAN1 MRRF CLEC4C
OR4L1 UNC13C TFAP2D NUP188 OSBP2 CD300E GGT5 DPCD PFKFB4 UBE2J2 TP53BP1 CARMIL3 CAPG PIN4 RBM3 TAFA3 GSX2 ACAD9 PPEF2 SNTA1 CCDC120 ACVR1B LHX1 ATG4C SEMA4C
HLA-A GSTA2 THRSP ITGA2B LGALS9C PGRMC2 KIFC3 GPR17 CFAP97D1 WNT1 HOXB8 SLC5A4 CTNNB1 NXPH2 ALKBH4 RIBC1 GTPBP8 ARAP1 OR6C76 OR4K13 NDUFA3 SLC29A3 TRIM46 PICK1 CBFA2T2
CFAP91 TOMM70 RABL2A GPRIN3 SPNS1 PCDH7 BCL7C EXOC2 DNAH10 ZNF213 TTLL11 SHISA5 SLC5A1 BLTP3A ZNF511 SOST MPRIP TMEM270 RBFA SLC43A3 PFKFB1 SLN YIPF3 FUT5 TK1
RHO OR4M1 SYT7 MRPL22 ITIH3 ECSIT ARID5A HLA-DOB LY6K CCDC17 NAA38 GGCX UGT2B11 LAT2 CSGALNACT2 LIG3 KPNA2 AHNAK NANOS3 CIMAP2 TMEM121B TECRL ZMYM3 KYNU TRAF3
GCAT PRAF2 CDCA3 FOXD2 EED SLC5A7 F2 SP3 BCL2L12 NDUFA9 CYB561D1 DEFB115 CHD8 TMEM242 COG7 CDH23 ATP2B1 NCK2 WDFY4 POLR2M PRSS27 SHISAL2A MEIOC ZNF608 XPO4
MTIF3 ZP1 OR4K15 TUBA3C OVGP1 CHCHD5 WDR59 ATP5PO PTCH2 WAPL CXXC1 TRAPPC2L S100Z FOXP3 OR4B1 ATP5MC2 AFF3 CCDC9 HSD17B13 NFKBIE GZMK FGF5 CAPS CDK5RAP3 MTFMT
MAL C6orf89 RTN4IP1 PAIP1 COQ3 ATXN7L3 DHH NDUFS7 NDUFC1 TAF3 CFAP57 MTO1 MATK FLNB XCL2 HCK PAQR9 CORO1A QRFP ZNF22 PTDSS1 EDA MIMS1 MRPS33 MTERF3
TSLIG3B TOX3 NDUFS3 LOXL3 POU3F3 PYURF UNC45A GJA1 PDZK1IP1 ANKDD1A TET3 COMMD7 PRR35 DMAC1 GPR39 GMEB2 CNOT11 SUSD2 FOXRED1 CCDC74B KCND1 XYLT2 OLIG3 SUPT20H TMEM132A
RGN VPS53 EZH2 BHMT PYGO2 NGRN EML3 ASTL PCDHB8 ZACN PDE12 CANT1 ASH2L ARMC5 THOC6 TADA2B LCOR BPIFB4 DKK1 TEX264 SSC4D RPUSD3 FRG2C PLAUR CFAP299
C16orf89 XKRX HMOX2 STRIP1 HMBS UQCC3 TIMP1 SBK1 MPP3 NDUFA13 MEGF8 MRPS30 DDB2 CKS2 MEN1 MAP3K2 SH3TC1 CAMLG MRM2 SLC39A13 GPR45 ADORA2A HSD3B7 DYDC1 MRPL47
